Gene set: prdm2
Organism: Homo sapiens
Source: Harmonizome dataset GeneRIF Biological Term Annotations
Set type: biological term
Association: gene-biological term associations from literature-supported statements describing functions of genes
Measurement: association by literature curation
PR domain containing 2, with ZNF domain. This tumor suppressor gene is a member of a nuclear histone/protein methyltransferase superfamily. It encodes a zinc finger protein that can bind to retinoblastoma protein, estrogen receptor, and the TPA-responsive element (MTE) of the heme-oxygenase-1 gene. Although the functions of this protein have not been fully characterized, it may (1) play a role in transcriptional regulation during neuronal differentiation and pathogenesis of retinoblastoma, (2) act as a transcriptional activator of the heme-oxygenase-1 gene, and (3) be a specific effector of estrogen action. Multiple transcript variants encoding different isoforms have been found for this gene. [provided by RefSeq, Oct 2008] (NCBI Entrez Gene Database, 7799)

Genes (3):
- PRDM16 (PR/SET domain 16)
- PRDM2 (PR/SET domain 2)
- PRDM5 (PR/SET domain 5)
